protein binding (part 3 of 11)
Saccharomyces cerevisiae S288C, Gene Ontology annotations

Binding to a protein.

Identifier: GO:0005515
Synonyms: protein amino acid binding
Parent terms: is a binding
Child terms with annotated genes: SNARE binding (37); G-protein alpha-subunit binding (3); signaling receptor binding (3); calmodulin binding (14); profilin binding (2); cytoskeletal protein binding (114); transcription factor binding (73); enzyme binding (183); protein domain specific binding (19); clathrin binding (15); cyclin binding (6); heat shock protein binding (25); translation initiation factor binding (28); G-protein beta-subunit binding (4); G-protein gamma-subunit binding (1); ubiquitin-like protein binding (54); GTPase activating protein binding (2); histone binding (41); identical protein binding (197); ATP-dependent protein binding (1); phosphatidylinositol 3-kinase binding (1); transmembrane transporter binding (1); dynein light chain binding (1); dynein heavy chain binding (1); dynein intermediate chain binding (2); protein dimerization activity (75); calcium-dependent protein binding (1); cell adhesion molecule binding (4); protein kinase A binding (1); protein-folding chaperone binding (33); phosphoprotein binding (13); misfolded protein binding (12); dynein light intermediate chain binding (1); importin-alpha family protein binding (2); translation elongation factor binding (10); proline-rich region binding (1); scaffold protein binding (3); cullin family protein binding (4); modification-dependent protein binding (16); cargo receptor ligand activity (1); splicing factor binding (2)
Aspect: molecular function
Evidence codes: IDA direct assay; IPI physical interaction

Genes annotated directly, continued:
- NOP4: enables, IPI with NOP13 PMID:11805837; IPI with DRS1 PMID:16429126; IPI with MAK5 PMID:16429126; IPI with CIC1 PMID:16429126; 43 more
- MFT1: enables, IPI with THP2 PMID:11979277; IPI with THP2 PMID:16429126; IPI with THP2 PMID:18719252; IPI with THP2 PMID:37968396
- RRP12 (mRNA-binding protein RRP12): enables, IPI with NOP4 PMID:16429126; IPI with MAK21 PMID:16429126; IPI with EBP2 PMID:18467557; IPI with EBP2 PMID:25877921; 3 more
- SNF12: enables, IPI with SWP82 PMID:16204215
- AIR1: enables, IPI with NPL3 PMID:10896665; IPI with PAP2 PMID:11805837; IPI with NPL3 PMID:11805837; IPI with PAP2 PMID:15828860; 2 more
- CSH1 (mannosylinositol phosphorylceramide synthase catalytic subunit CSH1): enables, IPI with CSG2 PMID:12954640; IPI with CSG2 PMID:16093310
- HGH1: enables, IPI with CNS1 PMID:16429126; IPI with CNS1 PMID:18467557; IPI with CNS1 PMID:37968396
- RPS5: enables, IPI with BUL1 PMID:8668140
- NOP8: enables, IPI with URB1 PMID:16429126; IPI with URB1 PMID:25877921; IPI with NIP7 PMID:25888478; IPI with URB1 PMID:37968396; 2 more
- ERG11: enables, IPI with ERG25 PMID:16300994; IPI with ERG25 PMID:18467557
- GCN4: enables, IPI with GCN4 PMID:1473154; IPI with GAL11 PMID:19940160; IPI with RAP1 PMID:21183953; IPI with GCN4 PMID:3678204
- APC2 (anaphase promoting complex subunit 2): enables, IPI with MND2 (occurs in anaphase-promoting complex) PMID:12477395; IPI with MND2 (occurs in anaphase-promoting complex) PMID:12609981; IPI with MND2 (occurs in anaphase-promoting complex) PMID:37968396
- ARP6: enables, IPI with VPS71 PMID:14690608; IPI with VPS71 PMID:16299513; IPI with VPS71 PMID:30309918; IPI with VPS71 PMID:37968396
- CSE4: enables, IPI with STH1 PMID:12697820; IPI with DAM1 (occurs in kinetochore) PMID:12925767; IPI with SCM3 PMID:17548816; IPI with SCM3 PMID:21179020; 1 more
- SAR1: enables, IPI with SEC23 PMID:12239560; IPI with SEC23 PMID:21532587
- KIN28: enables, IPI with CCL1 PMID:11805826; IPI with CCL1 PMID:16429126; IPI with CCL1 PMID:20489023; IPI with CCL1 PMID:26340423; 2 more
- NEO1: enables, IPI with DOP1 PMID:20477991
- BUL1: enables, IPI with RSP5 PMID:11805837; IPI with RSP5 PMID:18719252; IPI with RSP5 PMID:20489023; IPI with RPS5 PMID:8668140
- FUM1: enables, IPI with SSC1 PMID:11805837; IPI with SSC1 PMID:37968396
- NUP133: enables, IPI with NUP85 PMID:11564755; IPI with NUP84 PMID:18046452; IPI with NUP120 PMID:19503077; IPI with NUP85 PMID:19503077; 5 more
- UBX6: enables, IPI with CDC48 PMID:15258615
- PPH22: enables, IPI with TAP42 PMID:10329624; IPI with TAP42 PMID:11805837; IPI with TIP41 PMID:16085932; IPI with TIP41 PMID:16429126; 6 more
- IMP2: enables, IPI with MDM30 PMID:10688190; IPI with MDM30 PMID:15150670
- YPL277C: enables, IPI with BZZ1 PMID:19841731
- SNF4: enables, IPI with SNF1 PMID:10074103; IPI with SNF1 PMID:10220464; IPI with SNF1 PMID:10648618; IPI with UniProtKB:P25575 PMID:10688190; 34 more
- TTI1: enables, IPI with TTI2 PMID:10688190; IPI with TTI2 PMID:16429126; IPI with TTI2 PMID:18719252; IPI with TTI2 PMID:37968396
- GIM5: enables, IPI with YKE2 PMID:10688190; IPI with PAC10 PMID:16429126; IPI with YKE2 PMID:16429126; IPI with PAC10 PMID:18467557; 4 more
- ADA2: enables, IPI with NGG1 PMID:10490601; IPI with GCN5 PMID:10490601; IPI with GCN5 PMID:10688190; IPI with NGG1 PMID:11283351; 46 more
- AIP1: enables, IPI with ACT1 PMID:18719252; IPI with ACT1 PMID:7719850
- RPN4: enables, IPI with UBR2 PMID:15504724; IPI with MUB1 PMID:18070918; IPI with UBR2 PMID:18070918
- CMP2: enables, IPI with CNB1 PMID:11805837; IPI with CNB1 PMID:16429126; IPI with CNB1 PMID:18467557; IPI with CNB1 PMID:20489023; 1 more
- GCD7: enables, IPI with MUK1 PMID:10688190; IPI with GCD2 PMID:11805837; IPI with GCN3 PMID:11805837; IPI with GCD2 PMID:16429126; 10 more
- GDH2: enables, IPI with NNK1 PMID:20489023; IPI with NNK1 PMID:37968396
- ERG28: enables, IPI with ERG25 PMID:12119386; IPI with ERG26 (occurs in endoplasmic reticulum) PMID:12119386; IPI with ERG27 (occurs in endoplasmic reticulum) PMID:12119386; IPI with ERG25 PMID:16300994; 3 more
- RPS26B: enables, IPI with TSR2 PMID:10688190; IPI with TSR2 PMID:37968396
- ASI3: enables, IPI with ASI1 PMID:25236469
- SRP102: enables, IPI with SRP101 PMID:12654246; IPI with SRP101 PMID:16429126; IPI with SRP101 PMID:16627619; IPI with SRP101 PMID:18719252; 1 more
- SUR1: enables, IPI with CSG2 PMID:12954640; IPI with CSG2 PMID:37968396
- ENP1: enables, IPI with KAP104 PMID:11805837; IPI with NOP1 (occurs in ribonucleoprotein complex) PMID:12150911; IPI with KRR1 (occurs in ribonucleoprotein complex) PMID:12150911; IPI with IMP3 (occurs in ribonucleoprotein complex) PMID:12150911; 33 more
- SET3 (histone-binding protein SET3): enables, IPI with UniProtKB:P02309 PMID:19379692; IPI with UniProtKB:P61830 PMID:19379692; IPI with UniProtKB:P02309 PMID:21179020; IPI with UniProtKB:P61830 PMID:21179020
- EIS1: enables, IPI with PIL1 PMID:16429126; IPI with PIL1 PMID:20526336; IPI with PIL1 PMID:37968396
- RPC19: enables, IPI with RPC40 PMID:10688190; IPI with RPC40 PMID:11805837; IPI with RPC40 PMID:18467557; IPI with RPC40 PMID:18719252; 1 more
- COA6 (Coa6p): enables, IPI with COX2 PMID:25959673
- VPS21: enables, IPI with GDI1 PMID:11785952; IPI with MRS6 PMID:11805837; IPI with GDI1 PMID:11805837; IPI with MRS6 PMID:18467557; 2 more
- BRN1 (condensin subunit BRN1): enables, IPI with SMC2 PMID:10749931; IPI with SMC2 PMID:10811823; IPI with SMC4 PMID:10811823; IPI with SMC2 PMID:37968396; 1 more
- HSM3 (Hsm3p): enables, IPI with RPN14 PMID:11805837; IPI with RPT5 PMID:16429126; IPI with RPN8 PMID:16429126; IPI with RPT1 PMID:19412160; 22 more
- SEC24: enables, IPI with SEC23 PMID:12239560; IPI with GRH1 (occurs in cis-Golgi network) PMID:16269340; IPI with SEC23 PMID:16429126; IPI with SEC31 PMID:16429126; 8 more
- HAS1: enables, IPI with ERB1 PMID:11805837; IPI with HCA4 PMID:16429126; IPI with NOP4 PMID:16429126; IPI with MAK5 PMID:16429126; 38 more
- HOS4: enables, IPI with SIF2 PMID:10688190; IPI with SIF2 PMID:11283351; IPI with SIF2 PMID:11805837; IPI with SIF2 PMID:16429126; 1 more
- MNN9: enables, IPI with ANP1 PMID:10037752; IPI with VAN1 PMID:11805837; IPI with ANP1 PMID:16429126; IPI with VAN1 PMID:37968396; 5 more
- GPP2: enables, IPI with GUT1 PMID:20489023; IPI with GUT1 PMID:37968396
- VPS71: enables, IPI with HTZ1 PMID:14645854; IPI with BDF1 PMID:14690608; IPI with ARP6 PMID:14690608; IPI with HTZ1 PMID:15045029; 7 more
- SWE1: enables, IPI with HSL7 PMID:11283351; IPI with CDC5 PMID:11438652; IPI with HSL7 PMID:11805837; IPI with CDC5 PMID:18719252; 3 more
- TIP41: enables, IPI with SAP155 PMID:11805837; IPI with PPH22 PMID:16085932; IPI with PPH22 PMID:16429126; IPI with SAP155 PMID:18467557; 2 more
- GAL3: enables, IPI with GAL80 PMID:11964151; IPI with GAL80 PMID:23858060; IPI with GAL80 (has input GAL80) PMID:8628318
- RPN1: enables, IPI with RPT1 PMID:10688918; IPI with RPN10 PMID:10688918; IPI with RPT6 PMID:10688918; IPI with RAD23 PMID:11595789; 33 more
- DIA2: enables, IPI with MCM2 PMID:11805837; IPI with SKP1 PMID:11805837; IPI with CTF4 PMID:11805837; IPI with SKP1 PMID:14747994; 5 more
- MED7: enables, IPI with SRB7 PMID:10688190; IPI with MED4 PMID:10688190; IPI with CSE2 PMID:15477388; IPI with SRB7 PMID:15477388; 13 more
- APS1: enables, IPI with APL2 PMID:10564262; IPI with APM1 PMID:10564262; IPI with APL2 PMID:11805826; IPI with APL2 PMID:16429126; 6 more
- CUE1: enables, IPI with SSM4 PMID:16179953; IPI with SSM4 PMID:16873066; IPI with UBC7 PMID:37968396; IPI with UBC7 PMID:9388185
- HXT5: enables, IPI with FMP45 PMID:18467557; IPI with FMP45 PMID:37968396
- SMU2: enables, IDA (part of nonfunctional rRNA decay; occurs in cytoplasm; has input FAP1; has input FPR1) PMID:36113412
- TFG2: enables, IPI with KAP104 PMID:11805837; IPI with RPB2 PMID:12242279; IPI with RPB2 PMID:16429126; IPI with RPB2 PMID:17632521; 4 more
- NPL4: enables, IPI with UFD1 PMID:10688190; IPI with CDC48 PMID:11283351; IPI with UFD1 PMID:11283351; IPI with CDC48 PMID:11805826; 12 more
- ERG7: enables, IPI with ERG27 PMID:16300994; IPI with ERG27 PMID:16429126; IPI with ERG27 PMID:18467557; IPI with ERG27 PMID:37968396
- CRN1: enables, IPI with ACT1 PMID:11805837; IPI with ACT1 PMID:25362487; IPI with UniProtKB:P68135 PMID:25362487
- GCD10: enables, IPI with GCD14 PMID:16429126; IPI with GCD14 PMID:18719252; IPI with GCD14 PMID:37968396; IPI with GCD14 PMID:9851972
- EMP65: enables, IPI with SLP1 PMID:16429126; IPI with SLP1 PMID:26496610; IPI with SLP1 PMID:37968396
- HSE1: enables, IPI with VPS27 PMID:10688190; IPI with STP22 PMID:11743162; IPI with DOA1 PMID:11743162; IPI with UBP7 PMID:11743162; 11 more
- ISA2: enables, IPI with IBA57 PMID:18086897; IPI with ISA1 PMID:21987576
- RXT2 (Rxt2p): enables, IPI with RPD3 PMID:16275642; IPI with RPD3 PMID:16429126; IPI with RPD3 PMID:17101441; IPI with RPD3 PMID:23878396; 1 more
- TIM10 (protein transporter TIM10): enables, IPI with TIM9 (occurs in mitochondrion) PMID:11483513; IPI with TIM18 PMID:12637749; IPI with TIM18 PMID:17882259; IPI with TIM12 PMID:23267104; 1 more
- FPR1: enables, IPI with HOM3 PMID:10688190; IPI with HOM3 PMID:11805837; IPI with UniProtKB:Q9FR53 PMID:11983923; IPI with TOR2 PMID:12408816; 9 more
- PKH1: enables, IPI with PIL1 PMID:11283351; IPI with PIL1 PMID:11805837; IPI with HSP82 PMID:15766533; IPI with PIL1 PMID:16429126; 2 more
- BUD5: enables, IPI with AXL2 PMID:11313501; IPI with GSP1 PMID:11589573
- CDC8: enables, IPI with NET1 PMID:20489023
- BET4: enables, IPI with BET2 PMID:11805826; IPI with BET2 PMID:16429126; IPI with BET2 PMID:18719252
- BET2: enables, IPI with BET4 PMID:11805826; IPI with BET4 PMID:16429126; IPI with BET4 PMID:18719252
- NAT1: enables, IPI with ARD1 PMID:11805826; IPI with ARD1 PMID:14517307; IPI with ARD1 PMID:1600941; IPI with ARD1 PMID:16429126; 1 more
- CIC1: enables, IPI with CDC4 PMID:11500370; IPI with PRE6 (occurs in nucleus) PMID:11500370; IPI with NOP7 PMID:11583614; IPI with NOP4 PMID:16429126; 11 more
- PYC2: enables, IPI with PYC1 PMID:31454312; IPI with PYC1 PMID:37968396
- KSS1: enables, IPI with STE7 PMID:10688190; IPI with STE7 PMID:11283351; IPI with STE7 PMID:11805837; IPI with STE12 PMID:11805837; 23 more
- LAG2 (Lag2p): enables, IPI with CDC53 PMID:19763088; IPI with CDC53 PMID:19942853
- CLN2: enables, IPI with CDC28 PMID:10913169; IPI with CDC28 PMID:11805826; IPI with CDC28 PMID:11805837; IPI with CDC28 PMID:16429126; 2 more
- INP2: enables, IPI with MYO2 PMID:16678774; IPI with PEX19 PMID:16678774; IPI with PEX19 PMID:37968396
- PCL10: enables, IPI with PHO85 PMID:10688190; IPI with PHO85 PMID:18719252; IPI with PHO85 PMID:20489023; IPI with PHO85 PMID:37968396; 1 more
- EFB1: enables, IPI with UniProtKB:P02994 PMID:16429126; IPI with UniProtKB:P02994 PMID:17704259; IPI with UniProtKB:P02994 PMID:37968396
- ERV25: enables, IPI with EMP24 PMID:16093310; IPI with EMP24 PMID:16429126; IPI with ERP5 PMID:16429126; IPI with ERP1 PMID:16429126; 9 more
- SYF2: enables, IPI with SYF1 (occurs in spliceosomal complex) PMID:10688190; IPI with PRP19 (occurs in spliceosomal complex; occurs in Prp19 complex) PMID:11842115; IPI with NTC20 (occurs in spliceosomal complex) PMID:11842115; IPI with CEF1 (occurs in spliceosomal complex) PMID:11842115; 11 more
- CLN3 (cyclin CLN3): enables, IPI with CDC28 PMID:10688190; IPI with CDC28 PMID:10913169; IPI with CDC28 PMID:14690591; IPI with SWI6 PMID:19823669; 2 more
- MPD1: enables, IPI with CNE1 (has input CNE1) PMID:16002399; IPI with EPS1 (has input EPS1) PMID:16002399
- RGM1: enables, IPI with RSP5 PMID:16606443
- SAP185: enables, IPI with SIT4 PMID:11805837; IPI with SIT4 PMID:16429126; IPI with SIT4 PMID:19749176; IPI with SIT4 PMID:20489023; 2 more
- SSE2: enables, IPI with SIS1 PMID:17892321; IPI with SIS1 PMID:37968396
- PEX12: enables, IPI with PEX10 (has input PEX10) PMID:12667447; IPI with PEX2 (has input PEX2) PMID:12667447; IPI with PEX13 (occurs in peroxisome) PMID:12667447; IPI with PEX10 PMID:12667447; 6 more
- EMP24: enables, IPI with ERP2 PMID:16093310; IPI with ERV25 PMID:16093310; IPI with ERP4 PMID:16093310; IPI with ERP2 PMID:16429126; 5 more
- MNL1: enables, IPI with PDI1 PMID:16429126; IPI with PDI1 PMID:19124653; IPI with PDI1 PMID:37968396
- TCD2: enables, IPI with TCD1 PMID:37968396
- VPS52: enables, IPI with VPS53 PMID:10637310; IPI with VPS54 PMID:10637310; IPI with YPT6 (has input YPT6) PMID:12377769; IPI with VPS54 PMID:12377769; 10 more
- NUP145: enables, IPI with NUP84 PMID:11283351; IPI with NUP84 PMID:11805837; IPI with NUP120 PMID:16429126; IPI with NUP85 PMID:16429126; 41 more
- RRP4: enables, IPI with DIS3 PMID:12972615; IPI with SKI6 PMID:16429126; IPI with CSL4 PMID:16429126; IPI with DIS3 PMID:16429126; 14 more
- NMD2: enables, IPI with UPF3 PMID:10688190; IPI with UPF3 PMID:37070168; IPI with UPF3 PMID:37968396; IPI with UPF3 PMID:9032286
- MDM12: enables, IPI with MMM1 PMID:16093310; IPI with MDM10 PMID:17410204; IPI with MMM1 PMID:17410204; IPI with MDM10 PMID:20111053; 2 more
- GLN3: enables, IPI with URE2 PMID:10604478; IPI with URE2 PMID:18467557
- RTT109: enables, IPI with VPS75 PMID:17314980; IPI with VPS75 PMID:18723682; IPI with VPS75 PMID:19172748; IPI with NAP1 PMID:19172749; 9 more
- RNA14: enables, IPI with PCF11 PMID:10688190; IPI with RNA15 PMID:11344258; IPI with PCF11 PMID:11344258; IPI with HRP1 PMID:11344258; 10 more
- RPC34: enables, IPI with RPC31 PMID:16429126; IPI with RPB8 PMID:16429126; IPI with RPC82 PMID:16429126; IPI with MAF1 PMID:16429126; 9 more
- NPR2: enables, IPI with NPR3 PMID:19521502; IPI with NPR3 PMID:25073740; IPI with NPR3 PMID:37968396
- EGD2: enables, IPI with UBC4 PMID:16926149; IPI with EGD1 PMID:16926149; IPI with EGD1 PMID:18719252; IPI with EGD1 PMID:37968396
- CEG1: enables, IPI with CET1 PMID:10428848; IPI with CET1 PMID:12419231; IPI with CET1 PMID:16429126; IPI with CET1 PMID:18719252; 2 more
- INO2: enables, IPI with INO4 PMID:10688190; IPI with INO4 PMID:11454208
- RPR2: enables, IPI with POP4 (occurs in ribonuclease MRP complex) PMID:11880623; IPI with POP6 PMID:11880623; IPI with POP4 (occurs in ribonuclease MRP complex) PMID:15637077; IPI with POP4 (occurs in ribonuclease MRP complex) PMID:30262633; 3 more
- COX2: enables, IPI with COX20 PMID:10671482; IPI with COA6 PMID:25959673
- YTM1: enables, IPI with ERB1 PMID:11805837; IPI with ERB1 PMID:16429126; IPI with ERB1 PMID:18448671; IPI with ERB1 PMID:25877921; 1 more
- CDC31: enables, IPI with MPS3 PMID:12486115; IPI with SAC3 PMID:15311284; IPI with THP1 PMID:15311284; IPI with SFI1 PMID:15311284; 7 more
- OCA5: enables, IPI with OCA4 PMID:11283351; IPI with OCA4 PMID:16429126; IPI with OCA4 PMID:18467557; IPI with OCA4 PMID:37968396
- LTV1: enables, IPI with RIO2 PMID:12628929; IPI with RIO2 PMID:16429126; IPI with RPS3 PMID:16738661; IPI with RIO2 PMID:16738661; 2 more
- NOP15: enables, IPI with CIC1 PMID:16429126; IPI with NSA2 PMID:16429126; IPI with HAS1 PMID:16429126; IPI with CIC1 PMID:18467557; 9 more
- HAT2: enables, IPI with HAT1 PMID:11805837; IPI with HIF1 PMID:11805837; IPI with HAT1 PMID:16429126; IPI with HIF1 PMID:16429126; 5 more
- SGF29: enables, IPI with NGG1 PMID:11283351; IPI with NGG1 PMID:16429126; IPI with HFI1 PMID:16429126; IPI with HFI1 PMID:16888622; 5 more
- INP52: enables, IPI with ABP1 PMID:11668184; IPI with ABP1 PMID:11743162; IPI with BSP1 PMID:12606027; IPI with ABP1 PMID:37968396
- NRD1: enables, IPI with RPO21 PMID:16427013; IPI with NAB3 PMID:16427013; IPI with RRP6 PMID:16427013; IPI with NAB3 PMID:16429126; 6 more
- SNF2 (SWI/SNF catalytic subunit SNF2): enables, IPI with SWI3 PMID:16429126; IPI with SNF11 PMID:16429126; IPI with SWI3 PMID:17496903; IPI with HMT1 PMID:22997150; 8 more
- RPN11: enables, IPI with RPN8 PMID:10688190; IPI with RPN8 PMID:11595789; IPI with RPN9 PMID:11742986; IPI with RPN8 PMID:11742986; 48 more
- PRS3: enables, IPI with PRS1 PMID:16429126; IPI with PRS1 PMID:17892321; IPI with PRS4 PMID:17892321; IPI with PRS5 PMID:18467557; 4 more
- IRC25 (Irc25p): enables, IPI with POC4 PMID:17707236; IPI with POC4 PMID:18278055; IPI with POC4 PMID:18278057; IPI with POC4 PMID:18719252; 1 more
- CBF2: enables, IPI with DAM1 (occurs in kinetochore) PMID:12925767; IPI with CTF13 PMID:15090617; IPI with CTF13 PMID:21179020; IPI with CTF13 PMID:30478265
- BCY1: enables, IPI with TPK3 PMID:10688190; IPI with TPK3 PMID:11805837; IPI with TPK1 PMID:11805837; IPI with TPK2 PMID:11805837; 14 more
- ORM2: enables, IPI with DFG5 PMID:18467557; IPI with LCB1 PMID:20182505; IPI with ORM1 PMID:20182505; IPI with LCB1 PMID:20212121; 2 more
- MRS6 (GTPase-activating protein MRS6): enables, IPI with YPT10 PMID:11283351; IPI with SFP1 PMID:11805837; IPI with VPS21 PMID:11805837; IPI with YPT10 PMID:11805837; 9 more
- ZRC1: enables, IPI with PDR18 PMID:23831759
- MKK2: enables, IPI with SLT2 PMID:10688190; IPI with SLT2 PMID:11805837; IPI with SLT2 PMID:20489023
- YAT1: enables, IPI with YAT2 PMID:18719252; IPI with YAT2 PMID:37968396
- NVJ2: enables, IPI with RVS167 PMID:14737190; IPI with RVS167 PMID:19841731; IPI with BBC1 PMID:19841731
- YCG1: enables, IPI with SMC2 PMID:10811823; IPI with SMC4 PMID:10811823; IPI with SMC2 PMID:16429126; IPI with SMC2 PMID:37968396; 1 more
- RPB3 (DNA-directed RNA polymerase II core subunit RPB3): enables, IPI with RPB2 PMID:16429126; IPI with RPB11 PMID:16429126; IPI with RPB2 PMID:18467557; IPI with RPB11 PMID:18467557; 10 more
- NHP6A: enables, IPI with STH1 PMID:12805231; IPI with STH1 PMID:16429126
- SAC1: enables, IPI with OSH3 PMID:21295699
- MMS22: enables, IPI with RTT107 PMID:11805837; IPI with RTT101 PMID:11805837; IPI with RTT107 PMID:16569515; IPI with RTT101 PMID:18704118; 4 more
- RAD57: enables, IPI with CST9 PMID:10943844; IPI with RAD55 PMID:16569515; IPI with RAD55 PMID:18719252; IPI with RAD55 PMID:22020281; 2 more
- RPO26 (DNA-directed RNA polymerase core subunit RPO26): enables, IPI with RPB2 PMID:16429126; IPI with RPA190 PMID:16429126; IPI with RPB2 PMID:18467557; IPI with RPA190 PMID:18467557; 2 more
- SDC1: enables, IPI with BRE2 (occurs in Set1C/COMPASS complex) PMID:10688190; IPI with BRE2 (occurs in Set1C/COMPASS complex) PMID:11742990; IPI with BRE2 (occurs in Set1C/COMPASS complex) PMID:18083099; IPI with BRE2 (occurs in Set1C/COMPASS complex) PMID:18719252; 1 more
- ESP1: enables, IPI with CDC55 PMID:16713564; IPI with PDS1 PMID:18719252; IPI with CDC55 PMID:18762578; IPI with PDS1 PMID:28146474
- RFA3: enables, IPI with RFA1 PMID:11283351; IPI with RFA1 PMID:16429126; IPI with RFA2 PMID:16429126; IPI with RFA1 PMID:18719252; 4 more
- ACF4 (Acf4p): enables, IPI with RVS167 PMID:10688190; IPI with YSC84 PMID:11743162; IPI with RVS167 PMID:11743162; IPI with LSB3 PMID:11743162; 6 more
- FUS1: enables, IPI with SHO1 PMID:11743162; IPI with PEA2 PMID:11743162; IPI with BNR1 PMID:11743162; IPI with HAA1 PMID:11743162; 11 more
- NMD3: enables, IPI with TIF6 PMID:18467557; IPI with RPL25 PMID:21852791; IPI with TIF6 PMID:27251291; IPI with RPL25 PMID:37968396; 1 more
- SPC25: enables, IPI with SPC24 (occurs in nucleus; occurs in Ndc80 complex; occurs in kinetochore) PMID:11087867; IPI with NUF2 (occurs in nucleus; occurs in Ndc80 complex) PMID:11179222; IPI with NDC80 (occurs in nucleus; occurs in Ndc80 complex) PMID:11179222; IPI with SPC24 (occurs in nucleus; occurs in Ndc80 complex; occurs in kinetochore) PMID:11179222; 21 more
- GIM3: enables, IPI with PAC10 PMID:16429126; IPI with YKE2 PMID:16429126; IPI with PAC10 PMID:18467557; IPI with YKE2 PMID:18467557; 3 more
- TAD3: enables, IPI with TAD2 PMID:10550050; IPI with TAD2 PMID:37968396
- PEX5: enables, IPI with PEX13 PMID:11071920; IPI with PEX13 PMID:11101511; IPI with PEX13 PMID:12453410; IPI with PEX13 PMID:12595255; 5 more
- RAT1: enables, IPI with RAI1 PMID:10805743; IPI with RAI1 PMID:16429126; IPI with RAI1 PMID:37968396
- ZRG17: enables, IPI with MSC2 PMID:11283351; IPI with MSC2 PMID:16093310; IPI with MSC2 PMID:18719252; IPI with MSC2 PMID:37968396
- SNA4: enables, IPI with RSP5 PMID:16606443
- HSP82: enables, IPI with CNS1 PMID:11805837; IPI with SMK1 PMID:11805837; IPI with SEC27 PMID:11805837; IPI with PPT1 PMID:11805837; 78 more
- SKI8: enables, IPI with SPO11 PMID:10688190; IPI with SKI3 PMID:10744028; IPI with SKI2 PMID:10744028; IPI with SKI3 PMID:11805837; 13 more
- YPT10: enables, IPI with GDI1 PMID:10394895; IPI with MRS6 PMID:11283351; IPI with GDI1 PMID:11785952; IPI with YIP3 PMID:11785952; 8 more
- SPT15 (TATA-binding protein): enables, IPI with BRF1 PMID:10788514; IPI with MOT1 PMID:10788514; IPI with RVB1 PMID:12576485; IPI with RVB2 PMID:12576485; 14 more
- DNF3 (aminophospholipid-translocating P4-type ATPase DNF3): enables, IPI with YNR048W PMID:19411703; IPI with YNR048W PMID:22791719; IPI with YNR048W PMID:37968396
- CHS3: enables, IPI with KEX1 PMID:18467557; IPI with DNF1 PMID:18467557; IPI with CHS7 PMID:18467557; IPI with CHS3 PMID:28346351; 3 more
- RCK1: enables, IPI with CHA1 PMID:11805837; IPI with CHA1 PMID:17892321
- APL6: enables, IPI with APM3 PMID:11283351; IPI with APM3 PMID:11805826; IPI with APL5 PMID:11805826; IPI with APM3 PMID:16429126; 4 more
- MCM1: enables, IPI with MATALPHA2 PMID:8628280; IPI with MATALPHA2 PMID:9490409
- SIR3: enables, IPI with RAP1 PMID:11689698; IPI with SIR4 PMID:11805837; IPI with SIR4 PMID:16717101; IPI with RAP1 PMID:21217703
- DIS3: enables, IPI with RRP4 PMID:12972615; IPI with SKI6 PMID:12972615; IPI with RRP46 PMID:12972615; IPI with RRP4 PMID:16429126; 19 more
- RRP7 (Rrp7p): enables, IPI with UTP22 PMID:16429126; IPI with SLA1 PMID:19841731; IPI with CKA1 PMID:20489023; IPI with UTP22 PMID:24130456; 4 more
- HMT1: enables, IPI with NPL3 PMID:10896665; IPI with SNF2 PMID:22997150; IPI with SSD1 PMID:22997150; IPI with SUM1 PMID:22997150; 7 more
- NUF2: enables, IPI with NDC80 (occurs in nucleus; occurs in Ndc80 complex) PMID:11087867; IPI with SPC25 (occurs in nucleus; occurs in Ndc80 complex) PMID:11179222; IPI with NDC80 (occurs in nucleus; occurs in Ndc80 complex) PMID:11179222; IPI with SPC24 (occurs in nucleus; occurs in Ndc80 complex; occurs in kinetochore) PMID:11179222; 16 more
- DNF1 (aminophospholipid-translocating P4-type ATPase DNF1): enables, IPI with LEM3 PMID:15090616; IPI with LEM3 PMID:16600184; IPI with CHS3 PMID:18467557; IPI with LEM3 PMID:18467557; 9 more
- ATG5: enables, IPI with ATG12 PMID:10406794; IPI with ATG16 PMID:10406794; IPI with ATG12 PMID:10688190; IPI with ATG16 PMID:10688190; 6 more
- DUO1: enables, IPI with DAM1 (occurs in kinetochore) PMID:10688190; IPI with DAD1 (occurs in DASH complex; occurs in kinetochore) PMID:10688190; IPI with DAD1 (occurs in DASH complex; occurs in kinetochore) PMID:12408861; IPI with SPC34 PMID:12925767; 7 more
- SFI1: enables, IPI with CDC31 PMID:15311284; IPI with CDC31 PMID:20489023; IPI with CDC31 PMID:37968396
- SMC2: enables, IPI with BRN1 PMID:10749931; IPI with BRN1 PMID:10811823; IPI with YCS4 PMID:10811823; IPI with YCG1 PMID:10811823; 7 more
- ARO7: enables, IPI with ARO7 PMID:2187528
- CTK1: enables, IPI with CTK2 PMID:11118453; IPI with CTK3 PMID:11118453; IPI with CTK2 PMID:16429126; IPI with CTK3 PMID:16429126; 4 more
- KKQ8: enables, IPI with BMH1 PMID:18719252; IPI with BMH1 PMID:20489023; IPI with BMH1 PMID:37968396
- PEX10: enables, IPI with PEX2 (occurs in peroxisome) PMID:12667447; IPI with PEX13 (occurs in peroxisome) PMID:12667447; IPI with PEX12 PMID:12667447; IPI with PEX13 (occurs in peroxisome) PMID:12876220; 7 more
- LRS4: enables, IPI with CSM1 PMID:10688190; IPI with CSM1 PMID:11283351; IPI with CSM1 PMID:12689592; IPI with CSM1 PMID:17043313; 5 more
- TIM23: enables, IPI with TIM17 (occurs in mitochondrion) PMID:15797382; IPI with PAM16 (occurs in mitochondrion) PMID:15797382; IPI with TIM21 (occurs in mitochondrion) PMID:15797382; IPI with TIM44 (occurs in mitochondrion) PMID:15797382; 21 more
- SEY1: enables, IPI with RTN1 PMID:19665976; IPI with YOP1 PMID:19665976; IPI with RTN1 PMID:22729086; IPI with YOP1 PMID:37968396
- TMA20: enables, IPI with TMA22 PMID:16429126; IPI with TMA22 PMID:37968396
- ADE13 (adenylosuccinase ADE13): enables, IPI with PRT1 PMID:11805826; IPI with PRT1 PMID:16429126
- UTP4: enables, IPI with UTP9 (occurs in ribonucleoprotein complex) PMID:12150911; IPI with UTP10 (occurs in ribonucleoprotein complex) PMID:12150911; IPI with UTP9 (occurs in ribonucleoprotein complex) PMID:16429126; IPI with UTP18 PMID:16429126; 17 more
- SPO13: enables, IPI with CDC5 PMID:19013276
- RPO21: enables, IPI with RTF1 PMID:11927560; IPI with SPT5 PMID:12242279; IPI with SEN1 PMID:15121901; IPI with NRD1 PMID:16427013; 18 more
- CAF4: enables, IPI with FIS1 PMID:17998537
- SEC23 (GTPase-activating protein SEC23): enables, IPI with HRR25 PMID:11805837; IPI with SAR1 PMID:12239560; IPI with SEC24 PMID:12239560; IPI with GRH1 (occurs in cis-Golgi network) PMID:16269340; 21 more
- SIC1: enables, IPI with CDC14 PMID:11274204; IPI with CDC4 PMID:15448699; IPI with HOG1 PMID:15448699; IPI with CDC4 PMID:18787112; 2 more
- LSM7: enables, IPI with LSM2 PMID:10688190; IPI with LSM4 PMID:10688190; IPI with LSM8 PMID:10688190; IPI with PRP4 PMID:10900456; 22 more
- ARO1: enables, IPI with HSC82 PMID:11805826; IPI with HSC82 PMID:15766533; IPI with HSC82 PMID:16429126
- SSM4: enables, IPI with CDC48 PMID:16179952; IPI with UBX2 PMID:16179952; IPI with CDC48 PMID:16179953; IPI with CUE1 PMID:16179953; 7 more
- FAR1: enables, IPI with CDC24 PMID:10087263; IPI with STE4 PMID:10087263; IPI with CDC24 PMID:10688190; IPI with CDC24 PMID:20489023
- VPS29: enables, IPI with VPS17 PMID:16429126; IPI with VPS35 PMID:16429126; IPI with VPS17 PMID:18467557; IPI with VPS35 PMID:18467557; 2 more
- LCP5: enables, IPI with BFR2 PMID:10688190; IPI with UTP18 PMID:11805837; IPI with UTP18 PMID:29054886; IPI with BFR2 PMID:32943522; 2 more
- CWC15: enables, IPI with CEF1 (occurs in spliceosomal complex) PMID:11884590; IPI with CEF1 (occurs in spliceosomal complex) PMID:37968396
- INA17 (Ina17p): enables, IPI with ATP2 (occurs in mitochondrion) PMID:24942160; IPI with INA22 (occurs in mitochondrion) PMID:24942160
- TIP20: enables, IPI with SEC20 (occurs in endoplasmic reticulum) PMID:16429126; IPI with UFE1 PMID:16429126; IPI with DSL1 PMID:16429126; IPI with SEC39 PMID:16429126; 10 more
- SGS1: enables, IPI with TOP3 PMID:12200140; IPI with TOP3 PMID:15899853; IPI with RMI1 PMID:15899853; IPI with SMT3 PMID:17081974; 6 more
- PRK1: enables, IPI with ABP1 PMID:11668184; IPI with ABP1 PMID:11743162; IPI with ABP1 PMID:11805837; IPI with ABP1 PMID:14737190; 3 more
- CHS7: enables, IPI with CHS3 PMID:18467557; IPI with CHS3 PMID:37968396
- DYN3: enables, IPI with DYN1 PMID:15642746; IPI with DYN1 PMID:37968396
- ERP1: enables, IPI with ERV25 PMID:16429126; IPI with ERP4 PMID:16429126; IPI with ERV29 PMID:18467557; IPI with ERV25 PMID:18467557; 6 more
- CDC33: enables, IPI with TIF4631 PMID:10409688; IPI with CAF20 PMID:10688190; IPI with EAP1 PMID:10848587; IPI with TIF4631 PMID:10887196; 10 more
- SKI2 (SKI complex RNA helicase subunit SKI2): enables, IPI with SKI3 PMID:10744028; IPI with SKI8 PMID:10744028; IPI with SKI8 PMID:11805837; IPI with SKI3 PMID:16043509; 10 more
- WTM1: enables, IPI with WTM2 PMID:11805837; IPI with RNR4 PMID:16429126; IPI with KAP122 PMID:16432237; IPI with RNR4 PMID:16432237; 6 more
- SMC6 (DNA repair protein SMC6): enables, IPI with NSE1 (occurs in Smc5-Smc6 complex) PMID:11927594; IPI with NSE1 (occurs in Smc5-Smc6 complex) PMID:37968396
- HXT10: enables, IPI with HSP82 PMID:15766533; IPI with HSP82 PMID:15879519
- CDC15: enables, IPI with TEM1 PMID:11805837; IPI with TEM1 PMID:12628189
- ATG39: enables, IPI with ATG8 PMID:26040717; IPI with ATG11 PMID:26040717
- LHP1: enables, IPI with PRP40 PMID:16606443
- MET14: enables, IPI with CDC14 PMID:20489023
- DIG1: enables, IPI with DIG2 PMID:10688190; IPI with KSS1 PMID:11805837; IPI with STE12 PMID:16429126; IPI with DIG2 PMID:16429126; 9 more
- PMC1: enables, IPI with FTH1 PMID:18467557; IPI with FTH1 PMID:28183979
- NOP10: enables, IPI with GAR1 PMID:18467557; IPI with GAR1 PMID:21893585; IPI with GAR1 PMID:37968396
- KAR2: enables, IPI with IDP1 PMID:16429126; IPI with YOS9 PMID:16873065
- CDC27: enables, IPI with DOC1 (occurs in anaphase-promoting complex) PMID:12609981; IPI with DOC1 (occurs in anaphase-promoting complex) PMID:21186364; IPI with DOC1 (occurs in anaphase-promoting complex) PMID:37968396; IPI with DOC1 (occurs in anaphase-promoting complex) PMID:9469814
- APM1: enables, IPI with APS1 PMID:10564262; IPI with APL2 PMID:10564262; IPI with APL2 PMID:10688190; IPI with APL2 PMID:11805826; 8 more
- PDR5: enables, IPI with HXT1 PMID:18467557; IPI with SNQ2 PMID:18467557; IPI with PDR12 PMID:18467557; IPI with SNQ2 PMID:23831759; 7 more
- PDR12 (ATP-binding cassette multidrug transporter PDR12): enables, IPI with PDR5 PMID:18467557; IPI with PDR5 PMID:23831759
- SRB6: enables, IPI with MED11 PMID:10688190; IPI with SRB4 PMID:15477388; IPI with MED11 PMID:15477388; IPI with SRB4 PMID:16429126; 12 more
- TSR2: enables, IPI with RPS26B PMID:10688190; IPI with RPS26A PMID:12837249; IPI with RPS26B PMID:37968396
- TOF1: enables, IPI with CDC45 PMID:12944972; IPI with CSM3 PMID:14742714; IPI with MRC1 PMID:15755447; IPI with CSM3 PMID:15755447; 4 more
- NOG2: enables, IPI with TIF6 PMID:11805826; IPI with TIF6 PMID:16429126; IPI with TIF6 PMID:18467557; IPI with ERB1 PMID:25877921; 5 more
- RQT4: enables, IPI with CUE3 PMID:28223409; IPI with CUE3 PMID:37968396
- RRP15: enables, IPI with SSF1 PMID:18719252; IPI with SSF2 PMID:18719252; IPI with MAK11 PMID:25877921; IPI with SSF1 PMID:25877921; 5 more
- KRI1: enables, IPI with KRR1 PMID:11027267; IPI with KRR1 PMID:16429126; IPI with KRR1 PMID:37968396
- POL31: enables, IPI with POL3 PMID:15173383; IPI with POL3 PMID:16429126; IPI with POL3 PMID:19966286; IPI with POL3 PMID:31582849; 1 more
- CTF4: enables, IPI with DIA2 PMID:11805837; IPI with PSF1 PMID:14690591; IPI with POL1 PMID:18719252; IPI with PSF1 PMID:18719252; 10 more
